Organism: Homo sapiens
Source: Enrichr library PFOCR Pathways 2023
Set type: genes read from a pathway figure of a published paper
Resource: https://pfocr.wikipathways.org/

Genes (14):
CCL12, CLOCK, S100A8, IL16, CCL2, EZH2, CCL8, RORA, NFIL3, RELA, TLR9, IL6, NLRP3, CCR2

Set: PMC7322557 F1
Study: PMC7322557
